Organism: Mus musculus
Source: Gene Ontology annotations
Aspect: biological process
Evidence codes: IDA direct assay; IEA electronic annotation; IGI genetic interaction; IMP mutant phenotype; ISO sequence orthology; ISS sequence or structural similarity

Genes annotated directly (22):
- Alox5 (arachidonate 5-lipoxygenase): involved in, IMP PMID:24906289
- Ift88 (intraflagellar transport 88): acts upstream of or within, IMP (occurs in preadipocyte) PMID:19596798
- Alms1 (ALMS1, centrosome and basal body associated): acts upstream of or within, IMP (occurs in white fat; regulates fat cell differentiation) PMID:16000322; IMP (occurs in abdominal fat pad; regulates fat cell differentiation) PMID:16000322; IMP (regulates fat cell differentiation) PMID:17206865
- Rorc (RAR-related orphan receptor gamma): involved in, IMP PMID:21853531
- Hes1 (hes family bHLH transcription factor 1): acts upstream of or within, IMP PMID:15060169
- Dlk2 (delta like non-canonical Notch ligand 2): involved in, IDA PMID:17320102; IEA
- Gnb3 (guanine nucleotide binding protein (G protein), beta 3): involved in, IEA; ISO
- Nr1d1 (nuclear receptor subfamily 1, group D, member 1): involved in, IMP PMID:18227153
- Mex3c (mex3 RNA binding family member C): acts upstream of or within, IGI with Lep PMID:22927639; IMP PMID:22927639
- Ptprq (protein tyrosine phosphatase receptor type Q): involved in, ISS; ISO
- Mir188 (microRNA 188): acts upstream of or within, IDA PMID:25751060; IMP PMID:25751060
- Pparg (peroxisome proliferator activated receptor gamma): involved in, ISO
- Wnt10b (WNT family member 10B): acts upstream of or within, IMP PMID:15673614
- Hdac6 (histone deacetylase 6): acts upstream of or within, IMP PMID:23126280
- Dlk1 (delta like non-canonical Notch ligand 1): involved in, IEA
- Ppard (peroxisome proliferator activator receptor delta): acts upstream of or within, IMP (occurs in brown fat; regulates fat cell differentiation) PMID:11756685; IMP (occurs in white fat; regulates fat cell differentiation) PMID:11756685
- Atat1 (alpha tubulin acetyltransferase 1): acts upstream of or within, IMP PMID:23126280
- Gps2 (G protein pathway suppressor 2): involved in, IDA PMID:24953653
- Sirt2 (sirtuin 2): acts upstream of or within, IMP PMID:23126280
- Lep (leptin): acts upstream of or within, IGI with Mex3c PMID:22927639
- Taf8 (TATA-box binding protein associated factor 8): acts upstream of or within, ISO PMID:14580349
- Lpin1 (lipin 1): acts upstream of or within, IMP (occurs in adipose tissue; regulates fat cell differentiation) PMID:11138012

Further genes annotated to more specific terms (133):
- Ehmt1 (euchromatic histone methyltransferase 1)
- Six1 (sine oculis-related homeobox 1)
- Zbtb7b (zinc finger and BTB domain containing 7B)
- Fermt2 (fermitin family member 2)
- Wif1 (Wnt inhibitory factor 1)
- Asxl1 (ASXL transcriptional regulator 1)
- Cbx4 (chromobox 4)
- Zfp36 (zinc finger protein 36)
- C1ql4 (complement component 1, q subcomponent-like 4)
- Tph1 (tryptophan hydroxylase 1)
- Htr2c (5-hydroxytryptamine (serotonin) receptor 2C)
- Xbp1 (X-box binding protein 1)
- Wdfy2 (WD repeat and FYVE domain containing 2)
- Zfpm2 (zinc finger protein, multitype 2)
- Gper1 (G protein-coupled estrogen receptor 1)
- Creb1 (cAMP responsive element binding protein 1)
- Sort1 (sortilin 1)
- Mmp11 (matrix metallopeptidase 11)
- Axin1 (axin 1)
- Smad3 (SMAD family member 3)
- Akt1 (Akt serine/threonine kinase 1)
- Enpp1 (ectonucleotide pyrophosphatase/phosphodiesterase 1)
- Adig (adipogenin)
- Sfrp2 (secreted frizzled-related protein 2)
- Trpv4 (transient receptor potential cation channel, subfamily V, member 4)
- Syap1 (synapse associated protein 1)
- Fndc5 (fibronectin type III domain containing 5)
- Sirt6 (sirtuin 6)
- Wwtr1 (WW domain containing transcription regulator 1)
- Sult1e1 (sulfotransferase family 1E, member 1)
- Sox13 (SRY (sex determining region Y)-box 13)
- Mtor (mechanistic target of rapamycin kinase)
- Igf1 (insulin-like growth factor 1)
- Sav1 (salvador family WW domain containing 1)
- Klf5 (Kruppel-like transcription factor 5)
- Vstm2a (V-set and transmembrane domain containing 2A)
- Jag1 (jagged 1)
- Sirt1 (sirtuin 1)
- Ptgs2 (prostaglandin-endoperoxide synthase 2)
- Id2 (inhibitor of DNA binding 2)
- Tgfb1i1 (transforming growth factor beta 1 induced transcript 1)
- Adipoq (adiponectin, C1Q and collagen domain containing)
- Carm1 (coactivator-associated arginine methyltransferase 1)
- Ccdc85b (coiled-coil domain containing 85B)
- Yap1 (yes-associated protein 1)
- Ffar4 (free fatty acid receptor 4)
- Id4 (inhibitor of DNA binding 4)
- Ccn4 (cellular communication network factor 4)
- Ccdc3 (coiled-coil domain containing 3)
- Aamdc (adipogenesis associated Mth938 domain containing)
- Pim1 (Pim1, proto-oncogene, serine/threonine kinase)
- Jdp2 (Jun dimerization protein 2)
- Lrp6 (low density lipoprotein receptor-related protein 6)
- Bmp7 (bone morphogenetic protein 7)
- Trib2 (tribbles pseudokinase 2)
- Cebpa (CCAAT/enhancer binding protein alpha)
- Wnt5a (WNT family member 5A)
- Cds1 (CDP-diacylglycerol synthase 1)
- Sod2 (superoxide dismutase 2, mitochondrial)
- Gata2 (GATA binding protein 2)
- Wnt3a (WNT family member 3A)
- Tfe3 (transcription factor E3)
- Foxo1 (forkhead box O1)
- Lrp5 (low density lipoprotein receptor-related protein 5)
- Zbtb7c (zinc finger and BTB domain containing 7C)
- Axin2 (axin 2)
- Flcn (folliculin)
- Mkx (mohawk homeobox)
- Bbs12 (Bardet-Biedl syndrome 12)
- St6gal1 (beta galactoside alpha 2,6 sialyltransferase 1)
- Trio (triple functional domain (PTPRF interacting))
- Fndc3b (fibronectin type III domain containing 3B)
- Cmklr1 (chemerin chemokine-like receptor 1)
- Lpl (lipoprotein lipase)
- Gdf3
- Ptgr3 (prostaglandin reductase 3)
- Rreb1 (ras responsive element binding protein 1)
- Ankrd26 (ankyrin repeat domain 26)
- Noct (nocturnin)
- Stk3 (serine/threonine kinase 3)
- Vegfa (vascular endothelial growth factor A)
- Pin1 (peptidyl-prolyl cis/trans isomerase, NIMA-interacting 1)
- Slc7a10 (solute carrier family 7 (cationic amino acid transporter, y+ system), member 10)
- Frzb (frizzled-related protein)
- Insig1 (insulin induced gene 1)
- Dusp10 (dual specificity phosphatase 10)
- Tcf7l2
- Mecom (MDS1 and EVI1 complex locus)
- Stk4 (serine/threonine kinase 4)
- Wnt1 (WNT family member 1)
- Nucb2 (nucleobindin 2)
- Medag (mesenteric estrogen dependent adipogenesis)
- Metrnl
- Bmal1 (basic helix-loop-helix ARNT like 1)
- Napepld (N-acyl phosphatidylethanolamine phospholipase D)
- Cebpb (CCAAT/enhancer binding protein beta)
- Sfrp1 (secreted frizzled-related protein 1)
- Fto (FTO alpha-ketoglutarate dependent dioxygenase)
- Htr2a (5-hydroxytryptamine (serotonin) receptor 2A)
- Rora (RAR-related orphan receptor alpha)
- Mapk14 (mitogen-activated protein kinase 14)
- Appbp2 (amyloid beta precursor protein binding protein 2)
- Bmp2 (bone morphogenetic protein 2)
- Prdm16 (PR domain containing 16)
- Uchl3 (ubiquitin carboxyl-terminal esterase L3 (ubiquitin thiolesterase))
- Zfp385a (zinc finger protein 385A)
- Rarres2 (retinoic acid receptor responder (tazarotene induced) 2)
- Lmo3 (LIM domain only 3)
- Zc3h12a (zinc finger CCCH type containing 12A)
- Msx2 (msh homeobox 2)
- Sh3pxd2b (SH3 and PX domains 2B)
- Crebl2 (cAMP responsive element binding protein-like 2)
- Ncor2 (nuclear receptor co-repressor 2)
- Tlcd3b (TLC domain containing 3B)
- Tnf (tumor necrosis factor)
- Lrp3 (low density lipoprotein receptor-related protein 3)
- Ddit3 (DNA-damage inducible transcript 3)
- Trib3 (tribbles pseudokinase 3)
- Zfp36l2 (zinc finger protein 36, C3H type-like 2)
- Snai2 (snail family zinc finger 2)
- Tgfb1 (transforming growth factor, beta 1)
- Zfp36l1 (zinc finger protein 36, C3H type-like 1)
- Dact1 (dishevelled-binding antagonist of beta-catenin 1)
- Trpm4 (transient receptor potential cation channel, subfamily M, member 4)
- Mir448 (microRNA 448)
- Wnt5b (WNT family member 5B)
- Zbtb16 (zinc finger and BTB domain containing 16)
- Hnrnpu (heterogeneous nuclear ribonucleoprotein U)
- E2f1 (E2F transcription factor 1)
- Runx1t1 (RUNX1 translocation partner 1)
- Tmem64 (transmembrane protein 64)
- Dkkl1 (dickkopf-like 1)
- Asxl2 (ASXL transcriptional regulator 2)

GO term: regulation of fat cell differentiation
Any process that modulates the frequency, rate or extent of adipocyte differentiation.
Identifier: GO:0045598
Synonyms: regulation of adipocyte cell differentiation; regulation of adipocyte differentiation
Parent terms: is a regulation of cell differentiation
Regulates: regulates fat cell differentiation
Child terms with annotated genes: negative regulation of fat cell differentiation (64); positive regulation of fat cell differentiation (73); regulation of brown fat cell differentiation (28)
